# B cell deficiency

Organism: Xenopus laevis
Source: Alliance of Genome Resources disease annotations
Evidence codes: IEA electronic annotation

A primary immunnodeficiency disease that is caused by a lack of infection-fighting antibody producing B cells (immunoglobulins) or B cells that are not functioning properly.

Associated genes (2):
- top2b.L (DNA topoisomerase II beta L homeolog): implicated via orthology, IEA based on TOP2B (Hsa)
- top2b.S (DNA topoisomerase II beta S homeolog): implicated via orthology, IEA based on TOP2B (Hsa)

Further genes annotated to more specific terms (78):
- tcf3.L (transcription factor 3 L homeolog)
- ada.2.S (adenosine deaminase, gene 2 S homeolog)
- ifng.L (interferon gamma L homeolog)
- cd79a.S (CD79a molecule S homeolog)
- nfkb2.S (nuclear factor of kappa light polypeptide gene enhancer in B-cells 2 S homeolog)
- cd79b.L (CD79b molecule L homeolog)
- lrrc8a.L (leucine rich repeat containing 8 VRAC subunit A L homeolog)
- ikzf1.L (IKAROS family zinc finger 1 L homeolog)
- mvk.L (mevalonate kinase L homeolog)
- stat3.L (signal transducer and activator of transcription 3 gene 1 L homeolog)
- nfkb1.L (nuclear factor of kappa light polypeptide gene enhancer in B-cells 1 L homeolog)
- cd40lg.L (CD40 ligand (TNF superfamily, member 5, hyper-IgM syndrome) L homeolog)
- cd81.L (CD81 protein L homeolog)
- ada.L (adenosine deaminase L homeolog)
- hyou1.S (hypoxia up-regulated 1 S homeolog)
- tnfrsf11a.L (tumor necrosis factor receptor superfamily member 11a L homeolog)
- il6st.L (interleukin 6 cytokine family signal transducer L homeolog)
- sel1l.S (SEL1L adaptor subunit of SYVN1 ubiquitin ligase S homeolog)
- ikzf1.S (IKAROS family zinc finger 1 S homeolog)
- cd40lg.S (CD40 ligand (TNF superfamily, member 5, hyper-IgM syndrome) S homeolog)
- hyou1.L (hypoxia up-regulated 1 L homeolog)
- tyk2.L (tyrosine kinase 2 L homeolog)
- prkcd.S (protein kinase C delta S homeolog)
- il6r.L (interleukin 6 receptor L homeolog)
- lrba.S (LPS-responsive vesicle trafficking, beach and anchor containing S homeolog)
- arhgef1.L (Rho guanine nucleotide exchange factor 1 L homeolog)
- tnfrsf11a.S (tumor necrosis factor receptor superfamily member 11a S homeolog)
- pecam1.S (platelet and endothelial cell adhesion molecule 1 S homeolog)
- il21r.L (interleukin 21 receptor L homeolog)
- aicda.S (activation-induced cytidine deaminase S homeolog)
- pecam1.L (platelet and endothelial cell adhesion molecule 1 L homeolog)
- sel1l.L (SEL1L adaptor subunit of SYVN1 ubiquitin ligase L homeolog)
- dclre1c.S (DNA cross-link repair 1C S homeolog)
- mbl2.L (mannose binding lectin 2 L homeolog)
- tcf3.S (transcription factor 3 S homeolog)
- il4r.L (interleukin 4 receptor L homeolog)
- cd40.L (CD40 molecule, TNF receptor superfamily member 5 L homeolog)
- cd19.L (CD19 molecule L homeolog)
- ctla4.S (cytotoxic T-lymphocyte associated protein 4 S homeolog)
- aicda.L (activation-induced cytidine deaminase L homeolog)
- cd40.S (CD40 molecule, TNF receptor superfamily member 5 S homeolog)
- sec61a1.S (Sec61 translocon alpha 1 subunit S homeolog)
- blnk.S (B cell linker S homeolog)
- dock8.L (dedicator of cytokinesis 8 L homeolog)
- stat6.L (signal transducer and activator of transcription 6 L homeolog)
- il21r.S (interleukin 21 receptor S homeolog)
- irf2bp2.S (interferon regulatory factor 2 binding protein 2 S homeolog)
- nfkb1.S (nuclear factor of kappa light polypeptide gene enhancer in B-cells 1 S homeolog)
- ms4a1.L (membrane spanning 4-domains A1 L homeolog)
- il6r.S (interleukin 6 receptor S homeolog)
- znf341.L (zinc finger protein 341 L homeolog)
- ikbkg.L (inhibitor of nuclear factor kappa B kinase subunit gamma L homeolog)
- pik3r1.L (phosphoinositide-3-kinase regulatory subunit 1 L homeolog)
- ada.S (adenosine deaminase S homeolog)
- spi1.S (Spi-1 proto-oncogene S homeolog)
- nfkb2.L (nuclear factor of kappa light polypeptide gene enhancer in B-cells 2 L homeolog)
- lrrc8a.S (leucine rich repeat containing 8 VRAC subunit A S homeolog)
- blnk.L (B cell linker L homeolog)
- slc39a7.S (solute carrier family 39 member 7 S homeolog)
- il4r.S (interleukin 4 receptor S homeolog)
- arhgef1.S (Rho guanine nucleotide exchange factor 1 S homeolog)
- sec61a1.L (Sec61 translocon alpha 1 subunit L homeolog)
- pik3r1.S (phosphoinositide-3-kinase regulatory subunit 1 S homeolog)
- spi1.L (Spi-1 proto-oncogene L homeolog)
- btk.L (Bruton tyrosine kinase L homeolog)
- sh3kbp1.L (SH3-domain kinase binding protein 1 L homeolog)
- ung.L (uracil DNA glycosylase L homeolog)
- prkcd.L (protein kinase C delta L homeolog)
- cd79a.L (CD79a molecule L homeolog)
- slc39a7.L (solute carrier family 39 member 7 L homeolog)
- lrba.L (LPS-responsive vesicle trafficking, beach and anchor containing L homeolog)
- ctla4.L (cytotoxic T-lymphocyte associated protein 4 L homeolog)
- irf2bp2.L (interferon regulatory factor 2 binding protein 2 L homeolog)
- stat6.S (signal transducer and activator of transcription 6 S homeolog)
- ifng.S (interferon gamma S homeolog)
- sh3kbp1.S (SH3-domain kinase binding protein 1 S homeolog)
- il6st.S (interleukin 6 cytokine family signal transducer S homeolog)
- cd81.S (CD81 protein S homeolog)

Identifier: DOID:2115
Synonyms: B cell (antibody) deficiencies; immunoglobulin heavy chain deficiency; immunoglobulin heavy chain deletion
Parent terms: is a primary immunodeficiency disease
Child terms with annotated genes: immunoglobulin alpha deficiency (2); immunodeficiency 62 (2); immunodeficiency 61 (2); agammaglobulinemia (51); hyperimmunoglobulin syndrome (21); selective immunoglobulin deficiency disease (25)
